Organism: Candida dubliniensis CD36
Source: Gene Ontology annotations
Aspect: biological process
Evidence codes: IEA electronic annotation

Genes annotated directly: acts upstream of or within, IEA (6):
- CD36_27710 (uncharacterized protein)
- KAR3 (Kar3p)
- SPC98 (Spc98p)
- TUB1 (alpha-tubulin)
- CD36_87640 (uncharacterized protein)
- TUB4 (gamma-tubulin)

GO term: cytoplasmic microtubule organization
A process that is carried out at the cellular level which results in the assembly, arrangement of constituent parts, or disassembly of structures formed of microtubules and associated proteins in the cytoplasm of a cell.
Identifier: GO:0031122
Synonyms: cytoplasmic microtubule organisation
Parent terms: is a microtubule cytoskeleton organization; is a supramolecular fiber organization
